GO Biological Process GeneRIF
Organism: Caenorhabditis elegans
Source: WormEnrichr
Each entry lists genes linked to the term through PubMed papers that mention both.

sun-1, lmn-1, pot-1, tcc-1, bub-1, nhr-60, par-3 (protein localization to cell periphery (GO:1990778))
rab-10, ehbp-1, shn-1, sol-1, snf-11, glr-1 (protein localization to postsynaptic membrane (GO:1903539))
mec-2, dlk-1, cil-7, eat-16, arl-13 (protein palmitoylation (GO:0018345))
atf-7, pck-1, cep-1, pyk-1, fat-1, pdhk-2 (pyruvate metabolic process (GO:0006090))
clk-1, daf-16, cep-1, bec-1, gsr-1, sqrd-1, ndx-2, skn-1 (quinone biosynthetic process (GO:1901663))
cep-1, let-7, ncl-1, dao-5, fib-1, wdr-46, skn-1 (rRNA catabolic process (GO:0016075))
cep-1, let-7, ncl-1, dao-5, fib-1, wdr-46, skn-1 (rRNA metabolic process (GO:0016072))
slx-1, lem-3, smc-3, mre-11, him-6, mus-81 (recombinational repair (GO:0000725))
cmk-1, cdk-5, npr-9, uev-1, rab-6.2, mir-61, glr-1 (regulation of AMPA receptor activity (GO:2000311))
set-17, capg-1, wapl-1, gsk-3, dpl-1, lem-3, scc-3, csr-1 (regulation of RNA metabolic process (GO:0051252))
svh-2, shc-1, ptrn-1, dlk-1, ddr-2, rpm-1, cebp-1, ets-4 (regulation of axon regeneration (GO:0048679))
hsf-1, hpk-1, cyld-1, klf-3, cpb-3, klf-1 (regulation of cell death (GO:0010941))
set-17, gsk-3, dpl-1, max-1, csr-1 (regulation of cell development (GO:0060284))
pkc-2, vang-1, cam-1, clec-41, lin-17, adr-2, rde-4 (regulation of cell migration (GO:0030334))
nep-1, daf-16, rad-23, cdk-8, rack-1, dyf-2, unc-63 (regulation of cellular component movement (GO:0051270))
ost-1, let-653, dcap-1, pha-4, car-1, dyf-2 (regulation of cellular component organization (GO:0051128))
capg-1, wapl-1, lem-3, max-1, scc-3 (regulation of cellular protein metabolic process (GO:0032268))
set-17, pha-4, spr-5, lem-2, mes-4, ego-1, emr-1 (regulation of chromatin organization (GO:1902275))
klp-11, fbf-1, klp-20, xbx-1, dyf-2 (regulation of cilium assembly (GO:1902017))
daf-16, elt-2, daf-2, octr-1, rack-1, wwp-1, ins-1, skn-1 (regulation of defense response to bacterium (GO:1900424))
pkc-3, rab-11.1, sur-6, hid-1, par-1, tbc-8 (regulation of dense core granule transport (GO:1904809))
blmp-1, ksr-1, grk-2, lin-45, dre-1, nca-2, pde-4, dop-3 (regulation of forward locomotion (GO:0043059))
cku-70, let-765, lin-3, gmn-1, somi-1, drh-3 (regulation of helicase activity (GO:0051095))
unc-59, enu-3.1, tba-1, rack-1, unc-73, unc-61 (regulation of motor neuron migration (GO:1905483))
xbp-1, pnc-1, uri-1, rpl-37A, mls-2, atfs-1, ppk-3, dna-2 (regulation of multicellular organism growth (GO:0040014))
lst-4, ced-10, tbc-2, rab-5, ced-8 (regulation of phagocytosis, engulfment (GO:0060099))
abts-1, unc-2, egl-19, slo-2, kcc-2, slo-1 (regulation of potassium ion transport (GO:0043266))
tank-1, ric-8, tac-1, arx-7, sys-1 (regulation of protein localization to centrosome (GO:1904779))
mbk-2, eak-7, age-1, sad-1, unc-82, gck-3 (regulation of protein serine/threonine kinase activity (GO:0071900))
let-23, chc-1, cdt-2, rab-35, apl-1 (regulation of receptor-mediated endocytosis (GO:0048259))
unc-87, let-502, lem-2, rhgf-2, emr-1 (regulation of smooth muscle contraction (GO:0006940))
unc-87, ceh-28, ina-1, lem-2, cpna-1, emr-1 (regulation of striated muscle contraction (GO:0006942))
rabx-5, zyx-1, rpm-1, sad-1, clec-38, nlg-1, rab-5 (regulation of synapse organization (GO:0050807))
acr-12, rabx-5, unc-75, casy-1, exc-7, rab-5 (regulation of synaptic transmission, GABAergic (GO:0032228))
acr-12, rabx-5, unc-75, unc-3, exc-7, rab-5, ncs-2, skn-1 (regulation of synaptic transmission, cholinergic (GO:0032222))
zfp-1, htz-1, tlf-1, hsp-16.2, taf-1, dot-1.1 (regulation of transcription from RNA polymerase II promoter (GO:0006357))
let-23, cam-1, plr-1, cdt-2, dlk-1, mom-5, lin-18, rpm-1 (regulation of ubiquitin-protein transferase activity (GO:0051438))
daf-2, isp-1, nuo-6, ucp-4, rad-8, frh-1, mev-1, nuo-1 (respiratory electron transport chain (GO:0022904))
atm-1, pch-2, xpa-1, wrn-1, trx-1, wwp-1, lem-3 (response to UV (GO:0009411))
hsp-16.48, hsf-1, daf-16, erg-28, prmt-5, hlh-30, slo-1, dop-3 (response to alcohol (GO:0097305))
